Transcription factor: Dmel\CG1792 (uncharacterized protein)
Species: Drosophila melanogaster
Database: TFLink, small- and large-scale evidence

Targets (36):
Hsp27, CG12299, CIA30, Nup37, HmgZ, CG7379, MFS10, CG4049, CG8079, CHMP2B, mRpL41, Fbxl4, Tmem18, Mtl, CG5611, Tcs5, Vha16-5, Toll-7, RpL34b, DUBAI, Gprk2, PGAP3, CG30051-RC, Gnpat, mRpL23,
CG3253, Fkbp14, RpS27, CG5112, Dus2, CG18549, CG8132, Hsepi, PNPase, CG13414, CG5757
